# alveolar

Organism: Homo sapiens
Source: Harmonizome dataset GeneRIF Biological Term Annotations
Set type: biological term
Association: gene-biological term associations from literature-supported statements describing functions of genes
Measurement: association by literature curation

Genes (314):
MIR124-1, NAPSA, TNF, MTOR, NCOA3, CXCL11, COX6C, CST3, MYD88, EPHB4, PDGFRB, SFRP1, FLT1, CCL26, CXCR4, IFNGR1, PTGS2, CXCR2, EZR, IRAK3, LINC01081, TREM2, P2RY1, TXN, CTSK,
CLDN4, EGFR, CSF2, IFNG, NR3C1, RHOB, LCMT2, PAX3, HP, IL4, BAX, RHOA, TP53, IGF1, UCHL1, SLC34A2, TGFB1, CEACAM6, HGF, TNC, SFTPB, F2RL1, CYCS, IL17A, MDM2,
FBXO32, CXCR3, PPARG, NTRK3, CXCL9, CXCL5, GZMA, S100B, MUC1, TNFRSF10A, SULF1, EFNB2, IL12A, NFKBIE, GATA6, SFTPA1, AKT1, HMGB1, IL22, CASP6, HSD11B2, FGFR4, DUOX1, TTR, PTEN,
CCR2, DLK1, CLEC6A, MMP1, CALCB, FOXF1, ABCB1, SPARC, SCGB1A1, SLC40A1, ITGB1, TYROBP, ASPSCR1, RET, JUP, NRG1, CALR, GPX1, IL1A, CSF2RB, MAPK8, TLR2, PRG2, CCL19, AIMP1,
LEP, CYP27B1, IL6, FAS, F2, CFTR, ADAM17, PIK3CA, SFTPA2, KRT18, RIOX2, MIR124-2, TCP1, ANGPT1, RLIM, ELMO1, MT1F, HIF1A, CADM1, CFLAR, PDGFRA, CAT, MMP14, CSF2RA, FOXO1,
HMOX1, COL3A1, IL3, ISL1, KCNK2, IFNL1, SPI1, IL1RN, FOXA1, PGC, TLR9, TNFSF10, NFKB1, CDK4, ICAM1, MIR124-3, FCER1A, IL15, PLAU, MET, KCNA5, ASAH2, MARCO, ADRB2, THBD,
SHH, NOS2, F13B, PAX7, PDGFA, GSK3B, TMTC3, TF, BRAF, TGFBR1, AGER, CSNK2A1, MMP13, PIK3CG, STRA6, ESR2, TGFBI, ABCA1, PRKCI, AGT, ELN, PDE7A, PDYN, MSN, NOX1,
ATP1A1, MIR206, IGF1R, CD44, CTSH, HIF3A, MDK, MUC5B, SFTPC, NAMPT, ILK, SERPINE1, MSR1, SMAD3, BCO1, HSPA1A, SCNN1A, KRT8, IFNGR2, TFE3, TLR3, KLK1, MLH1, IL10, RAC1,
LMO4, GSTO1, TMEM26, DCK, NOS3, TLR4, SULF2, TAGLN, TSPAN31, PLTP, EDN1, CXCR1, FOSL1, FGFR1, PAX5, F10, CDC42EP1, PHOX2B, APEX1, ROCK1, MC1R, MIF, CD163, KCNMA1, MIR4276,
TNFRSF10B, F2R, CCND2, STOM, MMP9, SFTPD, SLAMF1, MEG3, ADM, MAPK3, CAV1, CALCA, MSH2, A2M, SERPINA1, NFE2L2, MRC1, GRK2, CXCL8, PDE4A, TRIM33, IKBKB, ABCG1, MIR146A, GLRX,
ANK3, GLI1, CCL2, JUN, SOST, CRLF1, STAT3, ANXA2, PROCR, GTF2H2, SCNN1D, MYOD1, MMP12, SOD3, MYC, MYOG, NR1H3, APOE, TIMP1, CCL20, VDR, MERTK, PCNA, NTF4, KIF5B,
TACR2, TNFSF11, KLC2, HSPD1, ELANE, BCL2, EZH2, BCL3, FASLG, CCN4, RASGRF1, MAPK14, NREP, CXCL12, FGF10, TREM1, YBX1, NTRK2, ALK, CAMP, HES6, FGF7, IL1B, IL18, CR2,
MAPK1, PRKCZ, VEGFA, ABCA3, PRKAR1A, CNR1, CCR7, NEUROD1, KIT, ACKR3, CXCL10, INS, RDX, SOD1
